microRNA: gga-miR-1670
Species: Gallus gallus
Database: miRDB v6.0
Method: targets predicted by MirTarget, scored from 50 to 100; a score above 80 is most likely real

Predicted targets, score 80 to 90 (2):
CD247 HSD17B2

Predicted targets, score 90 to 100 (2):
CDK8, ZBTB21

Transcript models since retired from RefSeq, score 80 or more (2):
XM_015301124, XM_015295833
